Organism: Homo sapiens
Source: Harmonizome dataset HMDB Metabolites of Enzymes
Set type: metabolite
Association: protein-metabolite associations by manual literature curation
Measurement: association by literature curation

Genes (108):
AGK AKAP13 ARAF ARHGAP29 ARHGAP45 ARHGEF2 ARHGEF28 AWAT1 AWAT2 BRAF CDC42BPA CDC42BPB CDC42BPG CDIPT CDS1 CDS2 CEL CHPT1 CIT DAGLA DAGLB DEF8 DGAT1 DGAT2 DGAT2L6
DGKA DGKB DGKD DGKE DGKG DGKH DGKI DGKK DGKQ GAL3ST1 GMIP KSR1 KSR2 LIPC LIPE LIPF LIPG LPL MOGAT1 MOGAT2 MOGAT3 MYO9B PCYT1A PGS1 PITPNM1
PLCB1 PLCB2 PLCB3 PLCB4 PLCD1 PLCD3 PLCD4 PLCE1 PLCG1 PLCG2 PLCH1 PLCH2 PLCZ1 PLEKHM1 PLEKHM3 PLPP1 PLPP2 PLPP3 PNLIP PNLIPRP1 PNLIPRP2 PNLIPRP3 PNPLA2 PNPLA3 PNPLA4
PRKCA PRKCB PRKCD PRKCE PRKCG PRKCH PRKCI PRKCQ PRKCZ PRKD1 PRKD2 PRKD3 RAF1 RAPGEF2 RASGRP1 RASGRP2 RASGRP4 RASSF1 ROCK1 ROCK2 SGMS1 SGMS2 SLC27A1 STAC3 TNS2
TRPC3 TRPC6 TRPC7 UNC13A UNC13B UNC13C VAV2 VAV3

Gene list: DG(20:3n9/0:0/22:1n9)
Link: http://www.hmdb.ca/metabolites/HMDB56235
